TG(18:0/20:1(11Z)/20:2n6)
Homo sapiens, Harmonizome dataset HMDB Metabolites of Enzymes

Link: http://www.hmdb.ca/metabolites/HMDB44979
Set type: metabolite
Association: protein-metabolite associations by manual literature curation
Measurement: association by literature curation

Genes (34):
APOA1, APOA4, APOA5, APOB, APOC3, APOE, CD36, CEL, CES1, CETP, CPT1A, CPT1B, CPT2, DGAT1, DGAT2, LIPA, LIPC, LIPE, LIPF, LIPG, LPL, MGLL, MOGAT1, MOGAT2, MOGAT3,
MTTP, P4HB, PLB1, PNLIP, PNLIPRP1, PNLIPRP2, PNPLA3, PNPLA4, SLC27A1
